Organism: Xenopus tropicalis
Source: Alliance of Genome Resources disease annotations
Evidence codes: IEA electronic annotation

Associated genes (3):
- aqp1 (aquaporin 1 (Colton blood group)): marker via orthology, IEA based on AQP1 (Hsa)
- htr5a (5-hydroxytryptamine (serotonin) receptor 5A, G protein-coupled): marker via orthology, IEA based on HTR5A (Hsa)
- kcns1 (potassium voltage-gated channel, modifier subfamily S, member 1): marker via orthology, IEA based on KCNS1 (Hsa)

Further genes annotated to more specific terms (2):
- bdnf (brain-derived neurotrophic factor)
- ppara (peroxisome proliferator activated receptor alpha)

Disease: intracranial hypertension
A brain disease that is characterized by high pressure inside the skull, the brain tissue and cerebrospinal fluid, has symptom headache, has symptom vomiting, has symptom altered mental status, has symptom papilledema.
Identifier: DOID:9428
Synonyms: elevated ICP (intracranial pressure); Elevated Intracranial Pressure; ICP (intracranial pressure) elevation; ICP (intracranial pressure) increase; intracranial pressure increase; raised intracranial pressure
Parent terms: is a brain disease
Child terms with annotated genes: hypertensive encephalopathy (2)
